Organism: Homo sapiens
Source: Harmonizome dataset HMDB Metabolites of Enzymes
Set type: metabolite
Association: protein-metabolite associations by manual literature curation
Measurement: association by literature curation

Genes (34):
- APOC3 (apolipoprotein C3)
- SLC27A1 (solute carrier family 27 member 1)
- MTTP (microsomal triglyceride transfer protein)
- PNPLA4 (patatin like domain 4, phospholipase and triacylglycerol lipase)
- PNLIP (pancreatic lipase)
- LIPG (lipase G, endothelial type)
- APOA4 (apolipoprotein A4)
- DGAT1 (diacylglycerol O-acyltransferase 1)
- LIPC (lipase C, hepatic type)
- PNPLA3 (patatin like domain 3, 1-acylglycerol-3-phosphate O-acyltransferase)
- PNLIPRP1 (pancreatic lipase related protein 1)
- MOGAT3 (monoacylglycerol O-acyltransferase 3)
- LPL (lipoprotein lipase)
- CPT1B (carnitine palmitoyltransferase 1B)
- MOGAT1 (monoacylglycerol O-acyltransferase 1)
- CEL (carboxyl ester lipase)
- LIPF (lipase F, gastric type)
- CPT1A (carnitine palmitoyltransferase 1A)
- CD36 (CD36 molecule (CD36 blood group))
- LIPE (lipase E, hormone sensitive type)
- MOGAT2 (monoacylglycerol O-acyltransferase 2)
- P4HB (prolyl 4-hydroxylase subunit beta)
- APOB (apolipoprotein B)
- APOA1 (apolipoprotein A1)
- CPT2 (carnitine palmitoyltransferase 2)
- LIPA (lipase A, lysosomal acid type)
- PLB1 (phospholipase B1)
- PNLIPRP2 (pancreatic lipase related protein 2 (gene/pseudogene))
- APOE (apolipoprotein E)
- CETP (cholesteryl ester transfer protein)
- MGLL (monoglyceride lipase)
- APOA5 (apolipoprotein A5)
- DGAT2 (diacylglycerol O-acyltransferase 2)
- CES1 (carboxylesterase 1)

Gene list: TG(22:5(4Z,7Z,10Z,13Z,16Z)/20:3n6/18:3(9Z,12Z,15Z))
Link: http://www.hmdb.ca/metabolites/HMDB55054
